GO term: glutathione specific gamma-glutamylcyclotransferase activity
Species: Xenopus laevis
Database: Gene Ontology annotations
Description: Catalysis of the reaction: glutathione = 5-oxoproline + L-cysteinylglycine.
Identifier: GO:0061928
Parent terms: is a amidine-lyase activity
Aspect: molecular function
Evidence codes: IEA electronic annotation

Genes annotated directly (2):
- chac1.L (ChaC glutathione-specific gamma-glutamylcyclotransferase 1 L homeolog): enables, IEA
- chac2.S (ChaC, cation transport regulator homolog 2 S homeolog): enables, IEA
